# rhinoconjunctivitis

Organism: Homo sapiens
Source: Harmonizome dataset GeneRIF Biological Term Annotations
Set type: biological term
Association: gene-biological term associations from literature-supported statements describing functions of genes
Measurement: association by literature curation

Genes (7):
- IL13 (interleukin 13)
- TNFSF10 (TNF superfamily member 10)
- ADAM33 (ADAM metallopeptidase domain 33)
- IL3 (interleukin 3)
- NPSR1 (neuropeptide S receptor 1)
- IL5RA (interleukin 5 receptor subunit alpha)
- IL4 (interleukin 4)
